hereditary spastic paraplegia 89
Xenopus tropicalis, Alliance of Genome Resources disease annotations

A hereditary spastic paraplegia characterized by infantile or early childhood onset of lower limb spasticity that has material basis in homozygous mutation in the AMFR gene on chromosome 16q13.

Identifier: DOID:0070458
Synonyms: autosomal recessive spastic paraplegia 89; SPG89
Parent terms: is a autosomal recessive disease; is a hereditary spastic paraplegia
Evidence codes: IEA electronic annotation

Associated genes (1):
- amfr (autocrine motility factor receptor): implicated via orthology, IEA based on AMFR (Hsa)
